Disease: SADDAN
Species: Rattus norvegicus
Database: Alliance of Genome Resources disease annotations
Description: A syndrome characterized by severe achondroplasia, developmental delay and acanthosis nigricans that has material basis in heterozygous mutation in the FGFR3 gene on chromosome 4p16.
Identifier: DOID:0111158
Synonyms: SADDAN dysplasia; SADDAN dysplasias; severe achondroplasia with developmental delay and acanthosis nigricans
Parent terms: is a autosomal dominant disease; is a syndrome; is a achondroplasia
Evidence codes: IEA electronic annotation

Associated genes (1):
- Fgfr3 (fibroblast growth factor receptor 3): implicated via orthology, IEA based on FGFR3 (Hsa)
